Relations of Homo sapiens NOXA1 in curated interaction databases, through Pathway Commons

NOXA1 interacts with ACTMAP (IntAct/BioGRID) [PMID 32296183]; ANKRD55 (IntAct/BioGRID) [PMID 32296183]; APEX1 (BioGRID) [PMID 28986522]; ATG16L1 (BioGRID) [PMID 37689310]; CACNA1A (IntAct/BioGRID) [PMID 21078624]; CASP10 (HPRD) [PMID 15069192]; CEP70 (IntAct/BioGRID) [PMID 32296183]; CFP (IntAct/BioGRID) [PMID 32296183]; CRYBA1 (IntAct/BioGRID) [PMID 32296183]; CTDSP1 (IntAct/BioGRID) [PMID 32296183]; CYBA (HPRD) [PMID 12716910]; CYSRT1 (IntAct/BioGRID) [PMID 32296183]; DCLRE1B (IntAct/BioGRID) [PMID 32296183]; DDAH2 (IntAct/BioGRID) [PMID 32296183]; DET1 (BioGRID) [PMID 37689310]; DUSP4 (IntAct/BioGRID) [PMID 32296183]; EP300 (BioGRID) [PMID 21988832]; FAT1 (BioGRID) [PMID 28129444]; FBXW5 (BioGRID) [PMID 37689310]; GATAD2B (IntAct/BioGRID) [PMID 32296183]; HACE1 (BioGRID) [PMID 23864022]; IL16 (IntAct/BioGRID) [PMID 32296183]; KCTD15 (IntAct/BioGRID) [PMID 32296183]; KRTAP13-1 (BioGRID) [PMID 32296183]; KRTAP15-1 (IntAct/BioGRID) [PMID 32296183].
NOXA1 interacts with KRTAP19-4 (IntAct/BioGRID) [PMID 32296183]; KRTAP19-7 (IntAct/BioGRID) [PMID 32296183]; KRTAP8-1 (IntAct/BioGRID) [PMID 32296183]; LASP1 (IntAct/BioGRID) [PMID 32296183]; LMO2 (IntAct/BioGRID) [PMID 32296183]; MAPK1 (BioGRID) [PMID 20110267]; MAPK11 (BioGRID) [PMID 20110267]; MDM2 (HPRD) [PMID 18382127]; METTL27 (IntAct/BioGRID) [PMID 32296183]; MORN3 (IntAct/BioGRID) [PMID 32296183]; MYLIP (IntAct/BioGRID) [PMID 32296183]; NAA10 (IntAct/BioGRID) [PMID 32296183]; NADSYN1 (IntAct/BioGRID) [PMID 32296183]; NCF1 (BioGRID/HPRD) [PMID 16052631]; NDUFAB1 (IntAct/BioGRID) [PMID 32296183]; NOX1 (BioGRID/HPRD) [PMID 12716910, 16329988, 20110267]; NOXO1 (IntAct/HPRD) [PMID 12716910, 17126813, 23957209]; PFDN5 (IntAct/BioGRID) [PMID 32296183]; PLA2G10 (IntAct/BioGRID) [PMID 32296183]; PRKACA (BioGRID) [PMID 20110267]; PRKCA (BioGRID) [PMID 20110267]; PRKCG (IntAct/BioGRID/HPRD) [PMID 16713569]; QARS1 (IntAct/BioGRID) [PMID 32296183]; RAC1 (BioGRID/HPRD) [PMID 12716910, 20110267]; RAC2 (HPRD) [PMID 12716910].
NOXA1 interacts with REL (IntAct/BioGRID) [PMID 32296183]; RHOU (IntAct) [PMID 15556869]; RIMBP3 (IntAct/BioGRID) [PMID 25416956, 31515488, 32296183]; RIMBP3C (BioGRID) [PMID 32296183]; SFN (HPRD) [PMID 12816952]; SMUG1 (IntAct/BioGRID) [PMID 32296183]; SPMIP6 (IntAct/BioGRID) [PMID 32296183]; TCF19 (IntAct/BioGRID) [PMID 32296183]; TCF4 (IntAct/BioGRID) [PMID 32296183]; TGS1 (IntAct/BioGRID) [PMID 32296183]; TRAF2 (IntAct/BioGRID) [PMID 32296183]; TRIM23 (IntAct/BioGRID) [PMID 32296183]; UBAP2 (IntAct/BioGRID) [PMID 32296183]; WDR83 (IntAct/BioGRID) [PMID 32296183]; YWHAZ (IntAct) [PMID 17913709]; ZC2HC1C (IntAct/BioGRID) [PMID 32296183]; ZNF474 (IntAct/BioGRID) [PMID 32296183]; ZNF620 (IntAct/BioGRID) [PMID 32296183].